# abnormal microtubule cytoskeleton morphology during meiotic prophase I

Organism: Schizosaccharomyces pombe
Source: PomBase single-locus phenotype annotations

A physical cellular phenotype in which the size, shape, or structure of the microtubule cytoskeleton is abnormal during prophase of the first meiotic nuclear division.

Genes whose perturbation gives this phenotype (1):
- dlc1 (dynein light chain Dlc1): dlc1delta (deletion, microscopy) PMID:11907273

Identifier: FYPO:0004246
Synonyms: abnormal microtubule cytoskeleton morphology during prophase of meiosis I
Parent terms: is a abnormal microtubule cytoskeleton morphology
